Curated Gene Ontology annotations of one organism
Evidence codes: ISS sequence or structural similarity

ATP hydrolysis activity (molecular function, GO:0016887)
- CFTR (Cystic fibrosis transmembrane conductance regulator): enables, ISS

D1 dopamine receptor binding (molecular function, GO:0031748)
- CAV2 (Caveolin-2): enables, ISS PMID:15569306

bicarbonate transmembrane transporter activity (molecular function, GO:0015106)
- CFTR: enables, ISS

chloride channel activity (molecular function, GO:0005254)
- CFTR: enables, ISS

chloride channel inhibitor activity (molecular function, GO:0019869)
- CFTR: enables, ISS

chloride transmembrane transporter activity (molecular function, GO:0015108)
- CFTR: enables, ISS

intracellularly ATP-gated chloride channel activity (molecular function, GO:0005260)
- CFTR: enables, ISS

oxysterol binding (molecular function, GO:0008142)
- CAV1 (Caveolin-1): enables, ISS

zinc ion binding (molecular function, GO:0008270)
- TES (Testin): enables, ISS

FAR/SIP/STRIPAK complex (cellular component, GO:0090443)
- CTTNBP2 (Cortactin-binding protein 2): part of, ISS

apical plasma membrane (cellular component, GO:0016324)
- CFTR: located in, ISS

caveola (cellular component, GO:0005901)
- CAV2: located in, ISS PMID:15703204
- CAV1: located in, ISS

cytoplasm (cellular component, GO:0005737)
- TES: located in, ISS
- CAV1: located in, ISS

dendritic spine (cellular component, GO:0043197)
- CTTNBP2: located in, ISS

early endosome (cellular component, GO:0005769)
- CFTR: located in, ISS

early endosome membrane (cellular component, GO:0031901)
- CFTR: located in, ISS

endoplasmic reticulum membrane (cellular component, GO:0005789)
- CFTR: located in, ISS

endosome (cellular component, GO:0005768)
- CAV1: located in, ISS

membrane (cellular component, GO:0016020)
- CFTR: located in, ISS

membrane raft (cellular component, GO:0045121)
- CAV1: located in, ISS

mitochondrial inner membrane (cellular component, GO:0005743)
- MT-CYB (Cytochrome b): located in, ISS

nucleus (cellular component, GO:0005634)
- CFTR: located in, ISS

perinuclear region of cytoplasm (cellular component, GO:0048471)
- CAV2: located in, ISS PMID:18081315

pi-body (cellular component, GO:0071546)
- ASZ1 (Ankyrin repeat, SAM and basic leucine zipper domain-containing protein 1): located in, ISS

plasma membrane (cellular component, GO:0005886)
- CFTR: located in, ISS
- CAV1: located in, ISS

plasma membrane raft (cellular component, GO:0044853)
- CAV2: located in, ISS PMID:15569306

recycling endosome membrane (cellular component, GO:0055038)
- CFTR: located in, ISS

T cell costimulation (biological process, GO:0031295)
- CAV1: involved in, ISS

bicarbonate transport (biological process, GO:0015701)
- CFTR: involved in, ISS

caveola assembly (biological process, GO:0070836)
- CAV2: involved in, ISS PMID:12633858

cellular response to cAMP (biological process, GO:0071320)
- CFTR: involved in, ISS

cellular response to forskolin (biological process, GO:1904322)
- CFTR: involved in, ISS

chloride transmembrane transport (biological process, GO:1902476)
- CFTR: involved in, ISS

endoplasmic reticulum organization (biological process, GO:0007029)
- CAV2: involved in, ISS

intracellular pH elevation (biological process, GO:0051454)
- CFTR: involved in, ISS

male meiotic nuclear division (biological process, GO:0007140)
- ASZ1: involved in, ISS

membrane hyperpolarization (biological process, GO:0060081)
- CFTR: involved in, ISS

mitochondrion organization (biological process, GO:0007005)
- CAV2: involved in, ISS

multicellular organismal-level water homeostasis (biological process, GO:0050891)
- CFTR: involved in, ISS

negative regulation of cell population proliferation (biological process, GO:0008285)
- TES: involved in, ISS

negative regulation of endothelial cell proliferation (biological process, GO:0001937)
- CAV2: involved in, ISS

obsolete vesicle docking (biological process, GO:0048278)
- CAV2: involved in, ISS PMID:12743374

positive chemotaxis (biological process, GO:0050918)
- MET (Hepatocyte growth factor receptor): involved in, ISS

positive regulation of dopamine receptor signaling pathway (biological process, GO:0060161)
- CAV2: involved in, ISS PMID:15569306

positive regulation of endothelial cell chemotaxis (biological process, GO:2001028)
- MET: involved in, ISS

receptor internalization (biological process, GO:0031623)
- CAV1: involved in, ISS

response to endoplasmic reticulum stress (biological process, GO:0034976)
- CFTR: involved in, ISS

semaphorin-plexin signaling pathway (biological process, GO:0071526)
- MET: involved in, ISS

skeletal muscle fiber development (biological process, GO:0048741)
- CAV2: involved in, ISS

sperm capacitation (biological process, GO:0048240)
- CFTR: involved in, ISS

spermatogenesis (biological process, GO:0007283)
- ASZ1: involved in, ISS

transepithelial water transport (biological process, GO:0035377)
- CFTR: involved in, ISS

transposable element silencing (biological process, GO:0010526)
- ASZ1: involved in, ISS

vesicle fusion (biological process, GO:0006906)
- CAV2: involved in, ISS PMID:12743374

Organism: Muntiacus muntjak
